Organism: Mus musculus
Source: miEAA, GO Annotations indirect mature

microRNAs (20):
- mmu-miR-10a-5p
- mmu-miR-10b-5p
- mmu-miR-1195
- mmu-miR-290a-5p
- mmu-miR-292a-5p
- mmu-miR-3082-5p
- mmu-miR-3089-5p
- mmu-miR-30e-5p
- mmu-miR-335-3p
- mmu-miR-339-5p
- mmu-miR-467f
- mmu-miR-490-3p
- mmu-miR-5114
- mmu-miR-541-5p
- mmu-miR-665-3p
- mmu-miR-669m-3p
- mmu-miR-694
- mmu-miR-706
- mmu-miR-804
- mmu-miR-875-3p

microRNA set: endosome lumen (GO:0031904)
